Organism: Macaca mulatta
Source: Gene Ontology annotations
Aspect: biological process
Evidence codes: IEA electronic annotation

Genes annotated directly (1):
- KIF19 (kinesin family member 19): involved in, IEA

GO term: axonemal microtubule depolymerization
The removal of tubulin heterodimers from one or both ends of an axonemal microtubule. An axonemal microtubule is a microtubule in the axoneme of a cilium or flagellum; an axoneme contains nine modified doublet microtubules surrounding a pair of single microtubules.
Identifier: GO:0060404
Parent terms: is a cytoplasmic microtubule depolymerization; is a cilium disassembly
